microRNA set: lyase activity
Species: Homo sapiens
Database: miEAA, miRPathDB GO Molecular function mature

microRNAs (5):
hsa-miR-3201, hsa-miR-193b-5p, hsa-miR-7114-5p, hsa-miR-4791, hsa-miR-193b-3p
